Alzheimer Disease
Homo sapiens, Harmonizome dataset HuGE Navigator Gene-Phenotype Associations

A tauopathy that results in progressive memory loss, impaired thinking, disorientation, and changes in personality and mood starting and leads in advanced cases to a profound decline in cognitive and physical functioning and is marked histologically by the degeneration of brain neurons especially in the cerebral cortex and by the presence of neurofibrillary tangles and plaques containing beta-amyloid. It is characterized by memory lapses, confusion, emotional instability and progressive loss of mental ability. (Human Disease Ontology, DOID_10652)

Set type: phenotype
Association: gene-phenotype associations by automated GWAS curation
Measurement: genetic association by text-mining

Genes (1462):
A2M, A2ML1, ABCA1, ABCA12, ABCA2, ABCA7, ABCB1, ABCC2, ABCC8, ABCC9, ABCD1, ABCD4, ABCG1, ABCG2, ABCG5, ABI1, ABL1, ABL2, ABLIM1, ACACB, ACAD8, ACADSB, ACAN, ACAT1, ACAT2,
ACBD5, ACE, ACF, ACHE, ACO1, ACSL5, ACSM6, ACT, ACTA1, ACTA2, ACTN3, ADAM10, ADAM12, ADAM17, ADAM8, ADAM9, ADAMTS14, ADARB2, ADD3, ADGRA1, ADH1A, ADIPOQ, ADIPOR1, ADIPOR2, ADIRF,
ADK, ADRA1A, ADRA2A, ADRA2B, ADRB1, ADRB2, ADRB3, AFAP1L2, AGER, AGPAT1, AGT, AGTR1, AGTR2, AHR, AHSG, AIF1, AKR1C1, AKR1C4, AKR1E2, AKT1, ALDH18A1, ALDH2, ALG10, ALOX12, ALOX15,
ALOX5, ALOX5AP, ALPL, ANGPT4, ANK3, ANKMY1, ANKRD2, ANKRD22, ANKRD30A, ANXA11, ANXA7, AP3M1, APBA1, APBB1, APBB1IP, APBB2, APEX1, APH1A, APH1B, APOA1, APOA4, APOA5, APOB, APOC1, APOC2,
APOC3, APOC4, APOD, APOE, APOF, APOM, APOO, APP, AQP10, AR, ARC, ARF1, ARHGAP12, ARHGAP19, ARHGAP21, ARHGAP22, ARID1B, ARL3, ARL5B, ARMC3, ARMH3, ARMS2, ARPP21, ARSA, AS3MT,
ASAH2, ASCC1, ASPM, ASTN2, ATAD1, ATE1, ATP5F1C, ATP5MC2, ATP5PD, ATP7B, ATP8A1, ATP8A2, ATP8B4, ATPAF2, ATRNL1, ATXN1, ATXN8, AVPI1, B4GALT1, BACE1, BACE2, BAG1, BAG3, BCHE, BCL2,
BCL2L1, BCL3, BCR, BDNF, BDNF-AS, BEND7, BGLAP, BICC1, BIN1, BLMH, BLNK, BLOC1S3, BMP1, BMP3, BMP4, BMP7, BMPR1A, BMS1, BRD2, BRD8, BST1, BTAF1, BTBD16, BTLA, BTN3A2,
BTRC, C12orf57, C12orf75, C1R, C1S, C2, C3, C4B, C9, C9orf72, CA9, CABCOCO1, CACNA1A, CACNA1C, CACNB2, CADPS2, CALCR, CALHM1, CALHM2, CALHM3, CALML3, CALY, CAMK1D, CAMK2A, CAMK2G,
CAPN10, CARD10, CARD8, CASP1, CASP7, CASR, CAST, CAT, CAV1, CBS, CC2D2B, CCAR1, CCDC134, CCDC167, CCDC22, CCDC6, CCDC7, CCL2, CCL3, CCL4, CCL5, CCL8, CCND3, CCNI, CCNY,
CCR1, CCR5, CCS, CCSER2, CD14, CD2AP, CD300A, CD320, CD33, CD4, CD40LG, CD5L, CD9, CDC123, CDC20, CDH11, CDH23, CDHR1, CDK1, CDK5, CDK5R1, CDK5RAP2, CDKN1A, CDKN1B, CDKN2A,
CEBPA, CEBPD, CELF1, CELF2, CELSR2, CEP55, CETP, CFAP43, CFAP46, CFAP70, CFB, CFH, CFHR1, CFI, CFP, CH25H, CHAT, CHMP2B, CHMP5, CHRFAM7A, CHRM1, CHRM2, CHRNA3, CHRNA4, CHRNA7,
CHRNB2, CHST15, CHST3, CHST4, CHUK, CIITA, CISD1, CLNK, CLOCK, CLPTM1L, CLRN3, CLSTN2, CLU, CLYBL, CNNM1, CNNM2, CNP, CNTF, CNTFR, CNTN5, COG2, COL11A2, COL13A1, COL17A1, COL1A1,
COL25A1, COL6A1, COL6A2, COMP, COMT, COMTD1, COX10, COX15, CP, CPAP, CPE, CPEB3, CPLX2, CPN1, CPNE4, CPT1A, CPT1B, CPXM2, CR1, CR2, CREB1, CREBBP, CREM, CRHR1, CRP,
CRTAC1, CRYAB, CSF1, CSF2, CSGALNACT2, CSK, CSMD2, CSNK1D, CSPG4, CST3, CST8, CSTF2T, CTBP2, CTNNA3, CTNNB1, CTNND2, CTSD, CTSG, CTSH, CTSK, CTSS, CTSZ, CUBN, CUEDC2, CUL2,
CWF19L1, CX3CL1, CXCL1, CXCL12, CXCL8, CYP11B2, CYP17A1, CYP19A1, CYP1A1, CYP26A1, CYP26C1, CYP2C18, CYP2C19, CYP2C8, CYP2C9, CYP2D6, CYP2E1, CYP3A4, CYP3A5, CYP46A1, DAB2, DAOA, DAPK1, DBH, DCHS2,
DCLRE1A, DDIT3, DDX21, DDX39B, DEFB118, DEPP1, DGAT1, DHCR24, DHTKD1, DIO1, DIO2, DISC1, DKK1, DLD, DLG5, DLST, DMBT1, DNAJB1, DNAJB2, DNAJC1, DNAJC12, DNAJC27, DNM2, DNMBP, DNMT3B,
DNTT, DOCK1, DOP1B, DPCD, DPP4, DR1, DRD1, DRD2, DRD3, DRD4, DRD5, DUSP13B, DUSP5, DVL1, DXO, DYDC1, DYDC2, DYRK1A, EBF3, ECD, ECE1, ECE2, EDIL3, EDN1, EDNRA,
EDNRB, EEF1AKMT2, EFNA3, EFNA5, EGR2, EGR3, EIF2AK3, EIF3A, EIF4EBP1, EIF4EBP2, ELAC2, ELN, ENO2, ENPP1, ENTPD1, ENTPD7, EPC1, EPC2, EPHA1, EPHA4, ERBB4, ERCC2, ERCC4, ESR1, ESR2,
EXO1, EXOC3L2, EXOC4, EXOC6, F10, F13A1, F2, F3, F5, F7, FAM107B, FAM13C, FAM204A, FAM241B, FAS, FASLG, FBH1, FBXW8, FDPS, FERMT2, FGA, FGB, FGF1, FGF13, FGF2,
FGF23, FGFR1, FGFR2, FGFR3, FGG, FHL5, FKBP5, FOCAD, FOLR3, FOSB, FOXO3, FRA10AC1, FRAT1, FRK, FRMD4A, FRMD6, FRMPD2, FRS3, FSHR, FTCD, FTL, FTO, FUOM, FUT6, FYN,
GAB2, GAD2, GAL, GALNT2, GALP, GAPDH, GAPDHP66, GAPDHS, GATA1, GBA1, GBF1, GC, GCK, GCKR, GCLC, GCM1, GDF10, GDF15, GDF2, GDI2, GFAP, GFRA1, GGA3, GGT1, GH1,
GHITM, GHR, GHRH, GHRHR, GHRL, GLIS3, GLRX, GLRX3, GLUD1, GMNC, GNB3, GOLM1, GPAM, GPR158, GPRC5B, GPX1, GPX4, GRB2, GRIN2B, GRIN3A, GRIN3B, GRK5, GRN, GRPR, GSK3B,
GSR, GSS, GSTA1, GSTA2, GSTA3, GSTA4, GSTA5, GSTK1, GSTM1, GSTM3, GSTM4, GSTM5, GSTO1, GSTO2, GSTP1, GSTT1, GSTZ1, GTPBP4, HABP2, HACD1, HECTD2, HERC4, HFE, HGS, HHEX,
HIF1AN, HINT2, HK1, HKDC1, HLA-A, HLA-DOA, HLA-DOB, HLA-DPA1, HLA-DPB1, HLA-DQA1, HLA-DRA, HLA-DRB1, HMGCR, HMGCS1, HMGCS2, HMOX1, HMOX2, HNF1A, HNF4A, HNMT, HNRNPA1, HNRNPF, HNRNPH3, HOXD13, HP,
HPCAL1, HPGD, HPS1, HPS6, HPSE2, HRK, HSD11B1, HSPA12A, HSPA12B, HSPA14, HSPA1A, HSPA1B, HSPA1L, HSPA2, HSPA4, HSPA5, HSPA6, HSPA8, HSPA9, HSPD1, HSPG2, HTR2A, HTR2C, HTR6, HTR7,
HTRA1, HTRA2, ICAM1, ICOSLG, IDE, IDI2, IFIT1, IFIT2, IFIT3, IFIT5, IFNG, IFNGR1, IGF1, IGF1R, IGF2, IGF2R, IGFBP1, IGFBP2, IGFBP3, IGFBP4, IGFBP5, IGFBP6, IL10, IL11, IL12A,
IL12B, IL15RA, IL17A, IL18, IL18R1, IL18RAP, IL1A, IL1B, IL1R1, IL1R2, IL1RAP, IL1RN, IL2, IL23R, IL2RA, IL3, IL33, IL33R, IL4, IL4R, IL6, IL6R, IMMP2L, INA, INPP5F,
INPPL1, INS, INSIG1, IQCK, IREB2, IRF8, IRS1, IRS2, IRS4, ITGA1, ITGA2, ITGA2B, ITGA6, ITGA8, ITGB1, ITIH2, ITIH5, ITPRIP, JAG1, JAKMIP3, JCAD, JMJD1C, JUNB, KAT6B, KAZALD1,
KCNIP2, KCNJ11, KCNK18, KCNMA1, KCTD2, KDR, KEAP1, KIF11, KIF20B, KIF5B, KIF6, KIFBP, KIN, KLC1, KLF5, KLF6, KLK1, KNDC1, KRABD4, KRT8, L1CAM, LCAT, LCN1, LCT, LDB1,
LDB3, LDLR, LEPR, LGI1, LHB, LHCGR, LHPP, LILRA1, LILRA2, LILRB4, LINC00654, LIPA, LIPC, LIPF, LIPG, LMNA, LOXL1, LOXL4, LPA, LPL, LRAT, LRIT1, LRMDA, LRP1, LRP1B,
LRP2, LRP5, LRP6, LRP8, LRPAP1, LRRC20, LRRK2, LRRTM3, LTA, LTB4R, LTC4S, LTF, LZTS2, M6PR, MACROD2, MACROH2A2, MAGI2, MALL, MALRD1, MAOA, MAOB, MAP2K1, MAP2K2, MAP3K8, MAPK1,
MAPK10, MAPK11, MAPK14, MAPK3, MAPK8, MAPK8IP1, MAPK9, MAPT, MARCHF8, MARK1, MARK2, MARK3, MARK4, MASTL, MAT1A, MBL2, MCM10, MCMBP, MCPH1, MEFV, METTL25B, MGMT, MICB, MICU1, MIF,
MINDY1, MINPP1, MIR124-1, MIR146A, MIR4435-2HG, MKI67, MLX, MLXIPL, MLYCD, MMAA, MMACHC, MME, MMEL1, MMP1, MMP16, MMP19, MMP2, MMP3, MMP9, MMS19, MMUT, MOBP, MOK, MPO, MPP7,
MRC1, MRPL43, MRPS16, MS4A1, MS4A2, MS4A4A, MS4A4E, MS4A6A, MS4A6E, MSR1, MSRA, MSRB2, MSRB3, MSS51, MT-ATP6, MT-CYB, MT-ND1, MT-ND3, MT-ND4L, MT-ND6, MT-TA, MT-TC, MT-TF, MT-TG, MT-TH,
MT-TK, MT-TL1, MT-TL2, MT-TM, MT-TN, MT-TP, MT-TQ, MT-TR, MT-TS1, MT-TS2, MT-TV, MT-TW, MT-TY, MTHFD1, MTHFD1L, MTHFR, MTOR, MTPAP, MTR, MTRR, MX1, MXI1, MYC, MYH13, MYO10,
MYO3A, MYOF, MYORG, MYPN, MZF1, NARS2, NAT1, NAT2, NCAM2, NCAPD2, NCOA4, NCSTN, NDRG1, NDST2, NDUFA10, NDUFA3, NDUFA6, NDUFA7, NDUFA8, NDUFA9, NDUFAB1, NDUFB10, NDUFB5, NDUFB7, NDUFB8,
NDUFB9, NDUFC2, NDUFS1, NDUFS2, NDUFS3, NDUFS4, NDUFS5, NDUFS6, NDUFS7, NDUFS8, NDUFV1, NDUFV2, NDUFV3, NEBL, NECTIN2, NEDD4, NEDD9, NET1, NEURL1, NFATC4, NFE2L2, NFIB, NFKB1, NFKB2, NFRKB,
NGF, NGFR, NHLRC2, NINJ2, NKX2-3, NLGN1, NLRP1, NLRP3, NOC3L, NODAL, NOLC1, NOP56, NOS1, NOS2, NOS3, NOTCH3, NOTCH4, NPC1, NPC2, NPFFR1, NPPB, NPY, NPY2R, NQO1, NR1H2,
NR1H3, NR1H4, NR2C2, NRAP, NRF1, NRG1, NRG3, NRP1, NRXN1, NRXN2, NRXN3, NT3, NT5C2, NTRK1, NTRK2, NUAK1, NUDT13, NXPH1, OBI1, ODAD2, OGDHL, OGG1, OLAH, OLIG2, OLR1,
OPN4, OPRD1, OPRL1, OPTN, OSBPL7, OSBPL9, OSTN, OTC, P2RX7, P2RY12, P2RY14, P3H3, P4HA1, PAFAH1B1, PAG1, PANK1, PAPSS2, PARD3, PARD6A, PARK16, PARK7, PARP1, PAX2, PBLD, PCBD1,
PCDH11X, PCDH11Y, PCDH15, PCED1B, PCGF5, PCK1, PCNT, PCSK1, PCSK2, PCSK9, PCTP, PDCD4, PDE6C, PDE7A, PDGFRA, PDGFRB, PDLIM1, PDZD8, PEA15, PEMT, PFKFB3, PFKP, PGBD1, PGBD3, PHACTR2,
PHEX, PHF1, PHF12, PHYH, PHYHIPL, PI4K2A, PI4KB, PICALM, PIK3AP1, PIK3CA, PIK3R1, PILRA, PIN1, PIP4K2A, PIP4K2B, PITRM1, PITX3, PKD2L1, PLA2G2D, PLA2G3, PLA2G4A, PLA2G6, PLA2G7, PLAT, PLAU,
PLCE1, PLD3, PLG, PLTP, PLXDC2, PLXNA4, PNLIP, PNLIPRP1, PNLIPRP2, PNMT, PNP, POLL, PON1, PON2, PON3, POSTN, POU2F1, PPARA, PPARD, PPARG, PPARGC1A, PPARGC1B, PPIF, PPIL2, PPP1R10,
PPP1R3A, PPP1R3C, PPP2R2B, PPP3CA, PPP3R1, PPRC1, PRDM2, PRDX1, PRDX2, PRDX3, PRDX4, PRDX5, PRF1, PRG1, PRKAA1, PRKAB1, PRKAB2, PRKACB, PRKAG3, PRKCE, PRKCQ, PRKG1, PRND, PRNP, PRPF18,
PSAP, PSD, PSEN1, PSEN2, PSENEN, PSMB9, PSRC1, PTBP1, PTEN, PTGER1, PTGER2, PTGER3, PTGER4, PTGES, PTGFR, PTGIR, PTGIS, PTGS1, PTGS2, PTH, PTH1R, PTMS, PTPA, PTPN1, PTPN6,
PTPRA, PTPRE, PYGB, PYROXD2, PZP, PZP2P, R3HCC1L, RAB29, RAB7A, RARA, RARB, RARG, RASSF4, RBM17, RBP4, RCAN1, REEP3, REG3A, RELN, REN, RET, RFC1, RGN, RGR, RGS10,
RGSL1, RHOBTB1, RNASE13, RNASEL, RNLS, RPP30, RPP38, RPS6KB1, RPS6KB2, RRP1, RRP12, RSU1, RTKN2, RTN3, RUFY2, RUNX1, RUNX2, RXRA, RXRB, RXRG, RYR3, S100A6, SAA1, SAA2, SAMD8,
SAR1A, SCAP, SCARB1, SCD, SEC23IP, SEC24C, SEC31B, SEC61A2, SELE, SELENOP, SELP, SEMA3A, SEMA4D, SEMA4G, SEPHS1, SEPTIN3, SERPINA13P, SERPINA3, SERPINB4, SERPINC1, SERPINE1, SERPINF2, SETX, SFR1, SFTPA1,
SFTPA2, SFTPD, SFXN2, SFXN4, SGMS1, SGPL1, SH3PXD2A, SHB, SHROOM2, SHTN1, SIGMAR1, SIRT1, SIRT2, SIRT3, SIT1, SLC11A1, SLC11A2, SLC16A12, SLC16A9, SLC17A1, SLC18A3, SLC19A1, SLC25A16, SLC25A27, SLC25A28,
SLC27A2, SLC27A4, SLC29A3, SLC2A1, SLC2A14, SLC2A4, SLC2A9, SLC39A12, SLC40A1, SLC6A12, SLC6A3, SLC6A4, SLC8A1, SLC9A7, SLF2, SLIT1, SLK, SMAD3, SMC3, SMNDC1, SNAP25, SNCA, SNCG, SNX1, SNX3,
SNX5, SOAT1, SOCS1, SOD1, SOD2, SOD3, SORBS1, SORCS1, SORCS2, SORCS3, SORL1, SORT1, SOS2, SOX3, SP1, SPAG6, SPARC, SPOCK2, SPON1, SPP1, SPRNP1, SRD5A2, SREBF1, SREBF2, SRF,
SRSF2, SST, SSX1, STAM, STAMBPL1, STAR, STH, STK11, STN1, STX1A, STX6, SUFU, SUPV3L1, SVIL, SYNPO2L, TACC2, TACR2, TAF1, TAF8, TAP2, TAPBPL, TARDBP, TBATA, TBP, TBXA2R,
TBXAS1, TCEAL1, TCERG1L, TCF7L2, TCN1, TCN2, TCTN3, TDRD1, TECTB, TET1, TF, TFAM, TFB1M, TFB2M, TFCP2, TFF2, TFR2, TGFB1, THBD, THBS4, THEM5, THNSL1, THRA, THRB, TIMP1,
TIMP2, TLL2, TLR2, TLR4, TLR9, TM9SF3, TMBIM6, TMEM106B, TMEM217, TMEM254, TMEM26, TMEM63C, TNF, TNFAIP1, TNFAIP2, TNFAIP3, TNFRSF11A, TNFRSF11B, TNFRSF1A, TNFRSF1B, TNFRSF6B, TNFSF11, TNK1, TNKS2, TNMD,
TNNI3, TNXB, TOM1L2, TOMM40, TP53, TP63, TP73, TPH1, TPH2, TPT1, TRAF1, TRAF2, TRAF3, TRAF4, TRAF5, TRAF6, TRAK2, TREM1, TREM2, TREML2, TRIB3, TRIM8, TRPC4AP, TRUB1, TSPAN15,
TSPAN9, TSPO, TTBK1, TTPA, TTR, TWNK, TXN, TXN2, TXNL1, TXNRD1, TXNRD2, TXNRD3, TYMS, TYSND1, UBA52P1, UBD, UBE2A, UBE2D1, UBE2I, UBE4B, UBQLN1, UCHL1, UCP2, UCP3, UGT1A9,
UGT2B7, UNC5B, UNC5C, UPF2, USF1, USF2, USP54, VAMP2, VCAM1, VCL, VDAC2, VDR, VEGFA, VGF, VIM, VKORC1, VLDLR, VPS26A, VPS4B, VSNL1, VSTM4, VTI1A, VTI1B, VWA2, VWA7,
VWF, WAPL, WASHC4, WBP1L, WDFY4, WDR11, WIF1, WNT8B, WWC1, XBP1, XPNPEP1, XRCC1, XRCC3, YME1L1, YWHAZ, ZCCHC24, ZCWPW1, ZDHHC16, ZEB1, ZFAND4, ZFYVE27, ZMIZ1, ZNF22-AS1, ZNF224, ZNF239,
ZNF248, ZNF25, ZNF292, ZNF33B, ZNF365, ZNF438, ZNF485, ZNF488, ZNF608, ZRSR2, ZSWIM8, ZWINT
